# FOXA1 (forkhead box A1)

Organism: Homo sapiens
Source: TFLink, small-scale evidence

Targets (26):
- ABCA1 (ATP binding cassette subfamily A member 1): chromatin immunoprecipitation assay, inferred by curator [GTRD, ORegAnno, PAZAR, ReMap, TRRUST]; PMID 29126285, 24807696, 26578589, 18971253, 27924024, 29087512
- AGR2 (anterior gradient 2, protein disulphide isomerase family member): chromatin immunoprecipitation assay, inferred by curator [GTRD, ORegAnno, PAZAR, ReMap, TFe_via_DoRothEA, TRRUST]; PMID 29126285, 22458515, 26578589, 16222343, 18971253, 27924024 and 1 more
- APOB (apolipoprotein B): chromatin immunoprecipitation assay, inferred by curator [GTRD, ORegAnno, PAZAR, ReMap, TRRUST]; PMID 29126285, 26578589, 18971253, 27924024, 29087512, 8441395
- BCL2 (BCL2 apoptosis regulator): chromatin immunoprecipitation assay, electrophoretic mobility shift assay, inferred by curator [GTRD, HTRI, ORegAnno, PAZAR, ReMap, TRRUST]; PMID 29126285, 26578589, 19127412, 18971253, 27924024, 29087512 and 1 more
- BRCA1 (BRCA1 DNA repair associated): chromatin immunoprecipitation assay, inferred by curator [GTRD, ORegAnno, PAZAR, ReMap, TRRUST]; PMID 29126285, 26578589, 18971253, 27924024, 16331276, 29087512
- CCNG2 (cyclin G2): chromatin immunoprecipitation assay, inferred by curator [GTRD, HTRI, ORegAnno, PAZAR, ReMap, TRRUST]; PMID 29126285, 21878914, 26578589, 22596188, 18971253, 27924024 and 2 more
- CFTR (CF transmembrane conductance regulator): chromatin immunoprecipitation assay, inferred by curator [GTRD, ORegAnno, PAZAR, ReMap, TRRUST]; PMID 29126285, 24440874, 26578589, 18971253, 27924024, 29087512
- ERBB3 (erb-b2 receptor tyrosine kinase 3): chromatin immunoprecipitation assay, inferred by curator [GTRD, IntAct_via_DoRothEA, ORegAnno, PAZAR]; PMID 24234451, 26578589, 18971253, 27924024, 21741601
- ESR1 (estrogen receptor 1): chromatin immunoprecipitation assay, inferred by curator [GTRD, ORegAnno, PAZAR, ReMap, TRRUST]; PMID 29126285, 24290378, 26578589, 20501593, 18971253, 27924024 and 1 more
- FOXC1 (forkhead box C1): chromatin immunoprecipitation assay, inferred by curator [GTRD, HTRI, IntAct_via_DoRothEA, ORegAnno, PAZAR, ReMap]; PMID 29126285, 24234451, 21878914, 26578589, 25303530, 18971253 and 2 more
- GCG (glucagon): chromatin immunoprecipitation assay, inferred by curator [GTRD, ReMap, TRRUST]; PMID 29126285, 15828872, 21824252, 27924024, 29087512
- GREB1 (growth regulating estrogen receptor binding 1): chromatin immunoprecipitation assay, inferred by curator [GTRD, HTRI, IntAct_via_DoRothEA, ORegAnno, PAZAR, ReMap]; PMID 29126285, 24234451, 21878914, 26578589, 25303530, 18971253 and 2 more
- HSPA1A (heat shock protein family A (Hsp70) member 1A): chromatin immunoprecipitation assay, electrophoretic mobility shift assay, inferred by curator [GTRD, HTRI, ReMap, TFe_via_DoRothEA, TRRUST]; PMID 29126285, 22458515, 19486887, 27924024, 29087512, 22900683
- HSPA1B (heat shock protein family A (Hsp70) member 1B): chromatin immunoprecipitation assay, electrophoretic mobility shift assay [GTRD, HTRI, ReMap]; PMID 27924024, 19486887, 29126285, 22900683
- IFI27 (interferon alpha inducible protein 27): chromatin immunoprecipitation assay, electrophoretic mobility shift assay, inferred by curator [GTRD, HTRI, ORegAnno, PAZAR, ReMap]; PMID 29126285, 26578589, 18971253, 27924024, 16331276, 22900683
- KRT7 (keratin 7): chromatin immunoprecipitation assay, inferred by curator [GTRD, ORegAnno, PAZAR, ReMap, TRRUST]; PMID 29126285, 20043065, 26578589, 18971253, 27924024, 29087512
- MYC (MYC proto-oncogene, bHLH transcription factor): chromatin immunoprecipitation assay, inferred by curator [GTRD, IntAct_via_DoRothEA, ORegAnno, PAZAR, ReMap, TRRUST]; PMID 29126285, 24234451, 24512546, 26578589, 25303530, 18971253 and 2 more
- NF1 (neurofibromin 1): chromatin immunoprecipitation assay, inferred by curator [GTRD, ORegAnno, PAZAR, ReMap, TRRUST]; PMID 29126285, 8495744, 26578589, 18971253, 27924024, 29087512
- NKX2-1 (NK2 homeobox 1): chromatin immunoprecipitation assay, inferred by curator [GTRD, TRRUST]; PMID 29087512, 27924024, 23358112
- RET (ret proto-oncogene): chromatin immunoprecipitation assay, inferred by curator [HTRI, ORegAnno, PAZAR, ReMap, TRRUST]; PMID 29126285, 21878914, 26578589, 18971253, 29087512, 22900683 and 1 more
- RPRM (reprimo, TP53 dependent G2 arrest mediator homolog): chromatin immunoprecipitation assay, inferred by curator [GTRD, ORegAnno, PAZAR, ReMap, TRRUST]; PMID 29126285, 26578589, 19917725, 18971253, 27924024, 29087512
- SERPINC1 (serpin family C member 1): chromatin immunoprecipitation assay, inferred by curator [GTRD, ReMap, TRRUST]; PMID 29087512, 29126285, 27924024, 8910619
- SFTPB (surfactant protein B): chromatin immunoprecipitation assay, inferred by curator [GTRD, TFe_via_DoRothEA, TRRUST]; PMID 22458515, 18003659, 29087512, 27924024
- TFF1 (trefoil factor 1): chromatin immunoprecipitation assay, inferred by curator [GTRD, HTRI, ORegAnno, PAZAR, ReMap, TRRUST]; PMID 29126285, 21878914, 26578589, 10073575, 18971253, 27924024 and 2 more
- UGT2B15 (UDP glucuronosyltransferase family 2 member B15): chromatin immunoprecipitation assay, electrophoretic mobility shift assay, inferred by curator [GTRD, HTRI, ORegAnno, PAZAR, ReMap, TRRUST]; PMID 20736324, 29126285, 26578589, 18971253, 27924024, 29087512 and 1 more
- UGT2B17 (UDP glucuronosyltransferase family 2 member B17): chromatin immunoprecipitation assay, electrophoretic mobility shift assay, inferred by curator [GTRD, HTRI, ReMap, TRRUST]; PMID 29126285, 27924024, 20628005, 29087512, 22900683
